Organism: Drosophila melanogaster
Source: FlyEnrichr library GO Biological Process GeneRIF
Set type: genes linked to the term through PubMed papers that mention both

Genes (11):
ATP6AP2, Desat1, dsb, Egfr, Esyt2, Gclc, Graf, hh, rst, Sac1, trpl

Gene set: membrane lipid biosynthetic process (GO:0046467)
